# Osteoarthritis, Hip

Organism: Rattus norvegicus
Source: Rat Genome Database disease ontology annotations
Evidence codes: IEP expression pattern; ISO sequence orthology

Noninflammatory degenerative disease of the hip joint which usually appears in late middle or old age. It is characterized by growth or maturational disturbances in the femoral neck and head, as well as acetabular dysplasia. A dominant symptom is pain on weight-bearing or motion.

Genes annotated directly (28):
- Adamts5 (ADAM metallopeptidase with thrombospondin type 1 motif, 5): IEP PMID:22670655
- Aspn (asporin): ISO PMID:15640800
- Astn2 (astrotactin 2): ISO from CTD PMID:30374069
- Chadl (chondroadherin-like): ISO from CTD PMID:28319091
- Col10a1 (collagen type X alpha 1 chain): IEP PMID:22670655
- Col11a1 (collagen type XI alpha 1 chain): ISO from CTD PMID:30374069
- Col1a1 (collagen type I alpha 1 chain): ISO PMID:17187661 | susceptibility, ISO PMID:15880349
- Comp (cartilage oligomeric matrix protein): ISO from CTD PMID:28319091
- Crhr1 (corticotropin releasing hormone receptor 1): ISO from CTD PMID:30664745
- Diablo (diablo, IAP-binding mitochondrial protein): ISO from CTD PMID:30664745
- Esr1 (estrogen receptor 1): ISO PMID:17419075
- Filip1 (filamin A interacting protein 1): ISO from CTD PMID:30374069
- Frzb (frizzled-related protein): ISO from ClinVar
- Ghr (growth hormone receptor): ISO PMID:19864451
- Hdac9 (histone deacetylase 9): ISO from CTD PMID:30374069
- Hfe (homeostatic iron regulator): ISO from CTD PMID:30374069
- Il11 (interleukin 11): ISO from CTD PMID:30374069
- Il4r (interleukin 4 receptor): susceptibility, ISO PMID:14745651
- Itih1 (inter-alpha trypsin inhibitor, heavy chain 1): ISO from CTD PMID:30374069
- Lmx1b (LIM homeobox transcription factor 1 beta): ISO from CTD PMID:30374069
- Ltbp3 (latent transforming growth factor beta binding protein 3): ISO from CTD PMID:30374069
- Mapt (microtubule-associated protein tau): ISO from CTD PMID:30664745
- Mmp13 (matrix metallopeptidase 13): IEP PMID:22670655
- Rpl13 (ribosomal protein L13): ISO from ClinVar PMID:23956136
- Runx2 (RUNX family transcription factor 2): ISO from CTD PMID:30374069
- Smad3 (SMAD family member 3): ISO from CTD PMID:30374069
- Smo (smoothened, frizzled class receptor): ISO from CTD PMID:30374069
- Tnc (tenascin C): ISO from CTD PMID:30374069

Shown not to apply (2):
- Col1a1 : no association, ISO PMID:9811048
- Il4r : no association, ISO PMID:19036616

Identifier: DOID:9006041
Synonyms: Coxarthrosis; Osteoarthritis Of Hip; Osteoarthritis Of Hips
Parent terms: is a osteoarthritis
